# Wnt signaling, the planar cell polarity pathway

Organism: Mus musculus
Source: Rat Genome Database Pathway Ontology annotations
Evidence codes: IDA direct assay; IMP mutant phenotype; ISO sequence orthology; TAS traceable author statement

The planar cell polarity (PCP) Wnt signaling pathway plays an essential role in morphogenesis through the regulation of tissues patterning.

Genes annotated directly (16):
- Rac1 (Rac family small GTPase 1): IMP PMID:15608632
- Dvl1 (dishevelled segment polarity protein 1): IMP PMID:15608632
- Prickle1 (prickle planar cell polarity protein 1): TAS PMID:17226800
- Fzd7 (frizzled class receptor 7): ISO PMID:18177422
- Fzd3 (frizzled class receptor 3): TAS PMID:17226800
- Vangl2 (VANGL planar cell polarity 2): TAS PMID:17226800
- Dvl2 (dishevelled segment polarity protein 2): TAS PMID:17226800
- Wnt7b (WNT family member 7B): IDA PMID:15608632; ISO PMID:18177422
- Daam1 (dishevelled associated activator of morphogenesis 1): ISO PMID:17226800
- Fzd9 (frizzled class receptor 9): ISO PMID:18177422
- Celsr1 (cadherin, EGF LAG seven-pass G-type receptor 1): TAS PMID:17226800
- Prickle2 (prickle planar cell polarity protein 2): ISO PMID:17226800
- Ptk7 (PTK7 protein tyrosine kinase 7): TAS PMID:17226800
- Rhoa (ras homolog family member A): IMP PMID:15637299
- Scrib (scribbled planar cell polarity): TAS PMID:17226800
- Fzd6 (frizzled class receptor 6): TAS PMID:17226800

Identifier: PW:0000200
Parent terms: is a Wnt signaling, non-canonical pathway
